macrophage migration inhibitory factor receptor complex
Canis lupus familiaris, Gene Ontology annotations

A protein complex that binds macrophage migration inhibitory factor. Comprises CD74 and CD44 cell surface proteins.

Identifier: GO:0035692
Parent terms: is a signaling receptor complex
Aspect: cellular component
Evidence codes: IBA biological aspect of ancestor; IEA electronic annotation

Genes annotated directly (1):
- CD44 (CD44 molecule): part of, IEA; IBA
